CYB561
Homo sapiens, miEAA, miRTarBase mature

microRNAs (34):
hsa-miR-1199-5p, hsa-miR-1827, hsa-miR-18a-3p, hsa-miR-3117-5p, hsa-miR-3120-3p, hsa-miR-3125, hsa-miR-3153, hsa-miR-3200-5p, hsa-miR-335-5p, hsa-miR-3916, hsa-miR-425-5p, hsa-miR-4303, hsa-miR-4649-3p, hsa-miR-4668-5p, hsa-miR-4722-5p, hsa-miR-4768-3p, hsa-miR-544b, hsa-miR-545-3p, hsa-miR-548aj-5p, hsa-miR-548f-5p, hsa-miR-548g-5p, hsa-miR-548p, hsa-miR-548x-5p, hsa-miR-6733-5p, hsa-miR-6739-5p,
hsa-miR-6751-3p, hsa-miR-6808-5p, hsa-miR-6859-5p, hsa-miR-6866-5p, hsa-miR-6871-5p, hsa-miR-6890-3p, hsa-miR-6893-5p, hsa-miR-877-5p, hsa-miR-940
